Organism: Homo sapiens
Source: ChEA3 tissue library, muscle
Content: genes co-expressed with the factor in samples of this tissue

Co-expressed genes (300):
MRPL38, ATG4D, MAF1, ARAF, FASTK, MAP3K10, MOB2, ATP5F1D, MCRIP2, CPTP, DEXI, ZNF358, SHARPIN, SPSB3, PTGES2, DGAT1, USF2, DENND4B, SLC6A8, ZNF672, ZNF524, EEFSEC, TMEM201, RILP, MAP2K7,
GTPBP6, CHCHD10, THEM6, NUDT8, NLRX1, PWWP2B, ZER1, AURKAIP1, MDH2, TAFAZZIN, GRK2, ECSIT, WDTC1, NDUFS8, TESK1, NDUFV1, CUEDC1, DVL1, FBRSL1, RSAD1, VPS4A, TBC1D17, ECI1, ESRRA, DNAJC4,
ACADS, CTDNEP1, ZNF865, PGP, RPP25L, HDAC11, UCKL1, SLC25A11, FXYD1, UBL4A, ENDOG, TLE5, THAP4, FBXW5, CLUH, FBXW4, PCIF1, MRPS24, POLL, NOL3, SH2B2, UBL7, TIMM44, RNF10, CRAT,
PRICKLE3, ZNF784, COX6A2, SIRT3, NECAB3, CARM1, METTL25B, CHMP6, MACROD1, C6orf136, KCTD2, SYNGR2, ORAI1, ATG9A, DHPS, ZNF579, KEAP1, PSMF1, FUZ, DECR2, REPIN1, PANK4, D2HGDH, PPP1R16A, GAMT,
SDR39U1, MIB2, ZNF511, ST3GAL3, FRS3, UBAC1, RGL2, MAP2K2, PLEKHM2, PDK2, TMEM143, SLC2A4RG, FAM89B, TMEM94, PMF1, SCN1B, PREB, MRPL12, UCK1, PEX5, STARD10, CYC1, COQ9, GSTM4, LSM10,
BCL7B, PLPP7, ACO2, EXOC3, C19orf47, BAG1, NDUFB10, TLE2, IFRD2, ALDOA, POLRMT, TECR, RNPEPL1, TACO1, DCXR, DBNDD2, CUEDC2, FOXO4, HEXD, NPEPL1, DMTN, EEF1A2, NDUFS3, MRPL34, SSU72,
NDUFS2, HAGH, TOM1, DUS1L, SURF1, MRPL41, CLTB, SNRNP25, ABHD14A, CAMTA2, LRRC20, RNF31, MED24, ASB10, ACADVL, LMO1, ALKBH7, RAMP1, PPP1R1A, COX8A, SLC35A4, STK25, RXRA, BORCS6, SPATA2,
PTP4A3, CNPPD1, NT5M, PLCD3, CCDC106, CBX7, PMVK, IMPA2, ZNF76, NR1H2, CNKSR1, INTS11, PEX14, CCDC22, FAM50B, PPM1J, ACTR1B, PDE4A, THAP7, CCDC28B, MPND, TMEM11, PPP1R3F, PAM16, DNAJB2,
RITA1, LRRC14B, MESP1, SLC37A4, DBNDD1, PROB1, MED25, OPLAH, IPO13, TUSC2, FITM1, PGAM2, ARHGEF10L, FO538757.1, MTLN, ZNF787, THRA, TRAP1, CDK11B, ZNRF1, RMND5B, PERM1, UBALD2, FHOD1, SMDT1,
LDHD, FLII, UQCRC1, STK11, MAPK12, TOLLIP, DUSP26, ECH1, MEF2D, TBX1, PACS2, CFAP46, UBXN1, COX5A, BABAM1, IDH3G, NEURL1, KIF1C, MYPOP, GOT2, STUB1, FAHD2B, ILRUN, DUSP13B, RTN2,
CLYBL, TFEB, C3orf18, ANKRD9, NDUFB7, MLST8, TMEM203, ECHS1, EPS15L1, MRPL2, RNF220, CLPP, PRPF40B, ASB12, TMEM205, LBX1, ABCF3, EVI5L, DNAJA3, IDH2, MAP2K3, MAN2A2, HCFC1R1, TADA2B, AIMP2,
TMEM52, MECR, MTFR1L, ADSS1, BTBD6, CISD3, DYRK1B, SLC41A3, APEH, COX4I2, GPKOW, RPAP1, CACNG6, MRPS18B, NSUN5, NTF4, TCAP, NATD1, VWA7, KCNJ12, FOXRED1, UBQLN4, SHISA4, EMC9, ARL2

Transcription factor: HSF1 (heat shock transcription factor 1)
